NCI-H2452
Homo sapiens, Harmonizome dataset Sanger Dependency Map Cancer Cell Line Proteomics

cell line derived from Mesothelioma Tumour (Cell Model Passports, SIDM00722)

Link: https://cellmodelpassports.sanger.ac.uk/passports/SIDM00722
Set type: cell line
Association: gene-cell line associations by differential expression of genes across cell lines
Measurement: protein expression by mass spectrometry

Higher abundance (99):
- HGS (hepatocyte growth factor-regulated tyrosine kinase substrate)
- RTN4 (reticulon 4)
- CDC42 (cell division cycle 42)
- PRP4K (pre-mRNA processing factor kinase PRP4K)
- KRT2 (keratin 2)
- BST2 (bone marrow stromal cell antigen 2)
- IL6ST (interleukin 6 cytokine family signal transducer)
- ACAD9 (acyl-CoA dehydrogenase family member 9)
- PGM2 (phosphoglucomutase 2)
- LOC105378547
- SETD1A (SET domain containing 1A, histone lysine methyltransferase)
- RAB8B (RAB8B, member RAS oncogene family)
- RAB32 (RAB32, member RAS oncogene family)
- PDCD6IP (programmed cell death 6 interacting protein)
- LOX (lysyl oxidase)
- BPTF (bromodomain PHD finger transcription factor)
- PLD2 (phospholipase D2)
- SNTB2 (syntrophin beta 2)
- ACBD5 (acyl-CoA binding domain containing 5)
- BRCA1 (BRCA1 DNA repair associated)
- SPCS2 (signal peptidase complex subunit 2)
- NRP1 (neuropilin 1)
- ECI2 (enoyl-CoA delta isomerase 2)
- BAG3 (BAG cochaperone 3)
- ANXA7 (annexin A7)
- GLS (glutaminase)
- COLGALT1 (collagen beta(1-O)galactosyltransferase 1)
- ERCC6 (ERCC excision repair 6, chromatin remodeling factor)
- AFAP1 (actin filament associated protein 1)
- BCL2L13 (BCL2 like 13)
- RAD18 (RAD18 E3 ubiquitin protein ligase)
- LRRC41 (leucine rich repeat containing 41)
- HLA-A (major histocompatibility complex, class I, A)
- ATP6AP1 (ATPase H+ transporting accessory protein 1)
- RRAS2 (RAS related 2)
- CLCN7 (Cl-/H+ antiporter 7)
- AKR1B1 (aldo-keto reductase family 1 member B)
- TMF1 (TATA element modulatory factor 1)
- PODXL (podocalyxin like)
- MICAL2 (microtubule associated monooxygenase, calponin and LIM domain containing 2)
- PHLDB2 (pleckstrin homology like domain family B member 2)
- GLG1 (golgi glycoprotein 1)
- GPX8 (glutathione peroxidase 8 (putative))
- PI4K2A (phosphatidylinositol 4-kinase type 2 alpha)
- VASN (vasorin)
- HLA-C (major histocompatibility complex, class I, C)
- APOL2 (apolipoprotein L2)
- ARHGAP18 (Rho GTPase activating protein 18)
- MAGT1 (magnesium transporter 1)
- MBOAT7 (membrane bound acylglycerophosphatidylinositol O-acyltransferase MBOAT7)
- BRD8 (bromodomain containing 8)
- MGAT4B (alpha-1,3-mannosyl-glycoprotein 4-beta-N-acetylglucosaminyltransferase B)
- SEC61B (SEC61 translocon subunit beta)
- CANX (calnexin)
- CD63 (CD63 molecule)
- LINC01600 (long independently transcribed non-coding RNA 1600)
- CLIC4 (CLIC family member 4)
- IGF2R (insulin like growth factor 2 receptor)
- ZFTRAF1 (zinc finger TRAF-type and ring finger containing 1)
- BAG2 (BAG cochaperone 2)
- GALNS (galactosamine (N-acetyl)-6-sulfatase)
- RNH1 (ribonuclease/angiogenin inhibitor 1)
- RAB27A (RAB27A, member RAS oncogene family)
- TXNRD1 (thioredoxin reductase 1)
- TTYH3 (tweety family member 3)
- B2M (beta-2-microglobulin)
- SOD2 (superoxide dismutase 2)
- TIMM44 (translocase of inner mitochondrial membrane 44)
- TFRC (transferrin receptor)
- HLA-H (major histocompatibility complex, class I, H (pseudogene))
- MPZL1 (myelin protein zero like 1)
- LRRC8D (leucine rich repeat containing 8 VRAC subunit D)
- ATP2C1 (ATPase secretory pathway Ca2+ transporting 1)
- NYAP1 (neuronal tyrosine phosphorylated phosphoinositide-3-kinase adaptor 1)
- RAB18 (RAB18, member RAS oncogene family)
- ARL6IP1 (ARL6 interacting reticulophagy regulator 1)
- IL18R1 (interleukin 18 receptor 1)
- KRT10 (keratin 10)
- HLA-G (major histocompatibility complex, class I, G)
- UBP1 (upstream binding protein 1)
- NEK5 (NIMA related kinase 5)
- LUZP1 (leucine zipper protein 1)
- TPBG (trophoblast glycoprotein)
- P4HA1 (prolyl 4-hydroxylase subunit alpha 1)
- COX11 (cytochrome c oxidase copper chaperone COX11)
- LNPEP (leucyl and cystinyl aminopeptidase)
- GOLGA1 (golgin A1)
- VWA8 (von Willebrand factor A domain containing 8)
- ICAM1 (intercellular adhesion molecule 1)
- STT3B (STT3 oligosaccharyltransferase complex catalytic subunit B)
- WDR13 (WD repeat domain 13)
- ITK (IL2 inducible T cell kinase)
- ADAM9 (ADAM metallopeptidase domain 9)
- HLA-B (major histocompatibility complex, class I, B)
- CDH2 (cadherin 2)
- FBXO2 (F-box protein 2)
- PAPSS2 (3'-phosphoadenosine 5'-phosphosulfate synthase 2)
- PLOD2 (procollagen-lysine,2-oxoglutarate 5-dioxygenase 2)
- PLOD1 (procollagen-lysine,2-oxoglutarate 5-dioxygenase 1)

Lower abundance (97):
ABCC3, ACAA2, ACTR6, ADO, AIP, ALDH5A1, AP1S2, BNIP3L, C3, CBLL1, CDCA7, CDS2, CHEK1, CIP2A, CKAP2, CLU, COQ5, CYGB, DCXR, DDX31, DECR1, DNPH1, ECH1, EIF1B, EIF2B2,
EIF2B4, EP400, EPSTI1, EZH2, FLYWCH2, FRMD4A, GNE, GNG8, GPRIN1, GTPBP8, HIRIP3, HMBS, KIFBP, LSR, LUM, MACF1, MAL2, MAP3K3, MOB3A, MRPL51, MSL1, MSTO1, MTA1, MTMR1, MYO18A,
NAA25, NAAA, NAP1L5, NOL4L, NOSIP, NQO2, NSMCE1, NTF3, NUBPL, OASL, OR4A7P, PAFAH1B3, PAPSS1, PHF2, PHYKPL, PNP, POLR2K, PPP5C, PRPF39, PRSS8, PSME4, PYGL, RNF214, RNY3P2, ROCK1,
RPTOR, SCUBE1, SETD2, SLC16A7, SNX27, SOX6, STRIP2, STXBP6, TCTN3, TP53RK, TRAM1, TRAPPC4, TUFT1, UHRF2, ULBP2, URB2, USP13, VRK3, WBP4, XYLB, ZC3H8, ZC3HC1
